Organism: Homo sapiens
Source: ChEA3 tissue library, circulatory
Content: genes co-expressed with the factor in samples of this tissue

Co-expressed genes (300):
MIA2 NPM1P42 RP11-294O2.1 DSG3 RP11-162A23.5 NPM1P22 S100A8 UBE2L4 RPL23AP58 IGDCC3 FLACC1 UGT2B15 ANGPT4 CTLA4 AL353898.1 DOK2 CELA2A RP11-310N16.1 BICDL1 SH2D1A USP9YP3 AC090154.1 TMEM210 RP11-666A8.11 CASP16P
TMPRSS11BNL HNRNPA1P3 AC096649.1 AMZ2P2 RP11-108B14.4 SLC6A11 CYCSP46 FCER1A SLC52A1 OR8S1 AL138479.3 RP11-77O7.1 AF165138.7 RPL21P40 FPR2 MYO1G CCL19 RP11-216N21.1 RP11-104C4.6 CCL15 FRG1KP TAGAP KRT18P59 RP11-25H11.1 PINLYP
MRPL37P1 RP11-478C6.4 IGHVII-28-2 TP53AIP1 AC005086.1 RP1-217P22.2 BEST2 HSPE1P18 RP11-829H16.5 MAP4K1 CTD-3141N22.1 AC006445.6 TSPAN32 CYCSP55 CCT4P2 RP11-425L10.1 XXBAC-BCX105G6.12 CYP2F1 AC006445.7 RP3-403A15.1 CXorf65 PTPN6 RP11-451M19.2 PIWIL3 RP3-399J4.2
COX6B2 CTC-559E9.6 CLEC4A LYLDT1 RP11-206L10.8 RFX4 HCK NSRP1P1 RP11-178C3.6 IPMKP1 ARSF ABCG5 COX7CP1 TRAJ53 CD1C HRK CTC-463N11.1 PABPC1P3 TNFRSF18 RP11-254B13.4 RPL31P59 AL355480.3 PDCD1 AC015977.5 CCDC77
ATP13A5 HSD17B7P2 TBCAP3 AC093106.4 SNRPGP1 RPL38P4 SMPD4P1 MYL11 CLECL1 CRTAM AC011816.1 RPS29P6 RP3-323K23.3 HIF1AP1 RP11-307O1.1 RP11-321A17.3 CCNT2P1 TRAJ26 FUT6 AC010150.1 HPGDS RP11-270C12.3 CH17-262O2.2 RP11-454H13.1 RP11-537I16.2
HPCAL4 RP11-641C17.1 APOOP5 CRIP1P4 SP140 TRAV13-1 RP11-161H23.8 RPL12P10 RP11-328L11.1 TRBV14 RP11-490K7.4 SUMO1P1 RAD1P2 IL27 RPL30P1 TRAV26-1 LPAL2 OR5K2 AIPL1 AC087651.2 KB-1410C5.4 OFD1P13Y RP11-502F1.2 AC254995.1 RPS15P5
RP11-640N20.1 HIGD1AP10 EIF1P4 CFAP52 PABPC1P5 H2BW1 RP11-187E13.3 EIF5P1 C3AR1 RPL21P107 CTSG GALNTL5 COX4I1P2 AF277315.13 AC073551.1 XX-CR54.1 RP11-209A2.1 CFHR3 RPL21P42 FLJ42102 RFPL2 MORN3 RP5-1053E7.2 RPL34P33 RP11-436J20.1
ZIM3 RP11-262M14.2 ELOCP32 RP13-483F6.2 RP11-144C15.1 AL360294.1 RP11-77K12.7 RP11-356M17.1 TMEM52B TRGV3 NIPA2P2 RP11-366L18.1 FXYD7 CTD-2017D15.1 RP11-753C18.8 RP3-437C15.1 ZNF101P2 RP11-496H1.1 RP11-249C24.12 RP11-439K3.4 CRIP1P2 ABHD17AP3 EIF1P5 RP11-34P1.4 CATSPERB
RP11-767N6.2 TRGV2 RP11-259P15.1 KRASP1 RP4-612B18.1 RPSAP74 RPL7AP12 RPS29P13 RP11-631M6.2 PRR23C CYP2W1 RP11-318G8.1 ZAP70 TRPM6 FAM209B RPL21P23 AC131263.1 GPR141 RP11-402J7.2 RPL35P9 AKR1C7P RPL21P136 RP11-497K15.1 TNFRSF4 RP4-539M6.18
KRTCAP3 NPM1P2 AB019441.29 RP11-157F20.1 RP11-511B7.1 RHCE AC105052.1 OR10AE3P RP11-164N20.2 HLA-DRB2 ALG10 AC083863.5 AL121657.4 PSTPIP1 RPSAP24 AC208162.1 AC225828.1 AC254847.1 AC073325.2 SNX31 RP11-122C5.2 ADAMTS7P4 ELAVL2 RP11-402K9.1 ALK
RP3-454G6.2 AC098828.3 RP11-390M11.1 ZDHHC4P1 CTB-88F18.3 RPL29P25 AC104843.4 RP11-344N17.11 FGF21 AC004824.1 AC004824.2 H2BW2 SEPTIN7P3 ARL4AP1 EEF1A1P39 ARMH1 RP11-157L10.1 FAAH2 ENPP3 RAC1P1 NPIPA3 CYP2D7 RP11-183C12.1 NAP1L6P IPO7P1
RP11-57G10.1 CCT6A3P RPL35P8 RP3-455J7.3 CTC-550B14.1 AC068538.2 OTOG EIF1P3 TRGVB FMO4 BOLL RP1-6P5.2 RP11-577H5.1 RPL36AP53 CARM1LP RP11-118F2.2 RP4-612B18.3 RP11-466F5.6 RP13-235E23.1 AC005786.3 TRGV10 RPL27AP GNG5P3 FAM133DP CDC42P6

Transcription factor: ZNF257 (zinc finger protein 257)
